Organism: Saccharomyces cerevisiae S288C
Source: Alliance of Genome Resources disease annotations
Evidence codes: IEA electronic annotation; ISS sequence or structural similarity

Associated genes (2):
- IPL1 (aurora kinase): implicated via orthology, IEA based on AURKA (Hsa)
- CIN8 (kinesin motor protein CIN8): implicated, ISS based on KIF11 (Hsa) PMID:28510357

Further genes annotated to more specific terms (76):
- PHO8 (alkaline phosphatase PHO8)
- MGT1 (methylated-DNA--protein-cysteine methyltransferase)
- PHB1 (prohibitin subunit PHB1)
- ERR2 (phosphopyruvate hydratase ERR2)
- MSH3 (mismatch repair protein MSH3)
- CLB3 (B-type cyclin CLB3)
- TRE2 (putative zinc metalloprotease)
- POL3 (DNA-directed DNA polymerase delta POL3)
- POL2 (DNA polymerase epsilon catalytic subunit)
- RNR4 (ribonucleotide-diphosphate reductase subunit RNR4)
- CDC25 (Ras family guanine nucleotide exchange factor CDC25)
- RAS2 (Ras family GTPase RAS2)
- SSA3 (Hsp70 family ATPase SSA3)
- CLB4 (B-type cyclin CLB4)
- ENO2 (phosphopyruvate hydratase ENO2)
- RIM11 (serine/threonine protein kinase RIM11)
- MEC1 (protein kinase MEC1)
- TOP2 (DNA topoisomerase 2)
- MSH2 (mismatch repair ATPase MSH2)
- SSA2 (Hsp70 family chaperone SSA2)
- GTT2 (glutathione transferase GTT2)
- PCM1 (phosphoacetylglucosamine mutase PCM1)
- SFT1 (Sft1p)
- BET1 (Bet1p)
- CCC2 (Cu(2+)-transporting P-type ATPase CCC2)
- LSB1 (Lsb1p)
- EST2 (telomerase reverse transcriptase)
- HOS2 (histone deacetylase HOS2)
- RAS1 (Ras family GTPase RAS1)
- CDC28 (cyclin-dependent serine/threonine-protein kinase CDC28)
- MCM4 (MCM DNA helicase complex subunit MCM4)
- ERR3 (phosphopyruvate hydratase ERR3)
- MRK1 (putative serine/threonine protein kinase MRK1)
- MLH1 (mismatch repair ATPase MLH1)
- SSA1 (Hsp70 family ATPase SSA1)
- HDA1 (histone deacetylase HDA1)
- FUS3 (mitogen-activated serine/threonine-protein kinase FUS3)
- NMA111 (Nma111p)
- MSH6 (mismatch repair ATPase MSH6)
- CLB6 (B-type cyclin CLB6)
- DUN1 (serine/threonine protein kinase DUN1)
- CAK1 (cyclin-dependent protein kinase-activating kinase CAK1)
- PKC1 (protein kinase C)
- PTP1 (tyrosine protein phosphatase PTP1)
- MIH1 (putative tyrosine protein phosphatase MIH1)
- PIN3 (Pin3p)
- STP22 (ubiquitin-binding ESCRT-I subunit protein STP22)
- PGM1 (phosphoglucomutase PGM1)
- KSS1 (mitogen-activated serine/threonine-protein kinase KSS1)
- MET13 (methylenetetrahydrofolate reductase (NAD(P)H) MET13)
- PGM2 (phosphoglucomutase PGM2)
- CLB5 (B-type cyclin CLB5)
- RPD3 (histone deacetylase RPD3)
- CLB2 (B-type cyclin CLB2)
- NAB3 (Nab3p)
- SCH9 (serine/threonine protein kinase SCH9)
- ENO1 (phosphopyruvate hydratase ENO1)
- VPS70 (putative zinc metalloprotease)
- ERR1 (phosphopyruvate hydratase ERR1)
- MLH3 (mismatch repair protein MLH3)
- SSA4 (Hsp70 family chaperone SSA4)
- MCD1 (kleisin alpha)
- TMA108 (Tma108p)
- RNR2 (ribonucleotide-diphosphate reductase subunit RNR2)
- MRE11 (MRX complex nuclease subunit)
- HUL4 (putative E3 ubiquitin-protein ligase HUL4)
- SNT1 (Snt1p)
- NPL3 (mRNA-binding protein NPL3)
- TEP1 (putative phosphatidylinositol-3,4,5-trisphosphate 3-phosphatase)
- HSH155 (U2 snRNP complex subunit HSH155)
- MET12 (methylenetetrahydrofolate reductase (NAD(P)H) MET12)
- HSH49 (U2 snRNP complex subunit HSH49)
- SNU114 (U5 snRNP GTPase SNU114)
- TEL1 (DNA-binding protein kinase TEL1)
- CLB1 (B-type cyclin CLB1)
- CTS2 (putative chitinase)

Disease: uterine cancer
A female reproductive organ cancer that is located in the uterus.
Identifier: DOID:363
Synonyms: CA - cancer of uterus; cancer of the uterus; cancer of uterus; malignant neoplasm of body of uterus; malignant neoplasm of uterus; malignant uterine tumor
Parent terms: is a female reproductive organ cancer; is a Uterine Neoplasms
Child terms with annotated genes: endometrial cancer (51); placenta cancer (1); cervical cancer (28); uterine carcinoma (10); uterine corpus cancer (2)
